RP11-106M3.3
Homo sapiens, miEAA, NPInter mature

microRNAs (7):
- hsa-miR-10a-3p
- hsa-miR-10b-3p
- hsa-miR-19b-1-5p
- hsa-miR-301a-3p
- hsa-miR-331-3p
- hsa-miR-409-5p
- hsa-miR-454-3p
